Organism: Rattus norvegicus
Source: TransmiR v3, ChIP-seq

Level 1: binding at a predicted promoter (2):
rno-mir-140 rno-mir-297

Transcription factor: Sox9 (SRY-box transcription factor 9)
